HLF (HLF transcription factor, PAR bZIP family member)
Homo sapiens, RegNetwork

Targets (336):
GRIK2 CLDN14 LOC100507557 ITGA1 GIN1 MIR140 LINC01132 CP CRB1 APTR PCSK2 FYN SMAD5-AS1 ADRB2 GRHL2 LINC00534 NFIL3 LBX1 FBXO3 COBLL1 MIR4315-1 MIR4268 HOMER2 DOCK8 NGEF
FEM1C YPEL2 DPH3 MIR2682 RNF175 FILIP1L WEE1 C1orf21 MECOM GABRR3 SLC48A1 BAIAP2-DT DLG2 SORBS1 SULT1E1 GPC6 LOC100131496 POGZ KCNH2 PFN2 CNTN3 IGIP SH3KBP1 PCDHGA8 LEP
IL6R MIRLET7I PLPP5 GAPDHS COQ10B BSN-DT MIR4444-1 KCNJ3 ADAR MIR3936HG DDX5 FGF21 MBD6 ATAD2 COX8C MAP7D2 TRAK1 MIR137 NREP PEA15 SNAPC5 CABLES1 CASK GOLGA2 NDUFB3
PLOD2 PCNX3 FLT1 SLC25A33 SATB1 LINC00114 H4C16 NBR1 KCNJ2 TTLL11 REM1 RUNX1 CCDC47 AKTIP STARD6 LEMD2 C1orf87 MPG SNORD103A ITPRID2 MORF4L2 MUS81 CLEC3B POFUT1 LZTFL1
EDN1 PDAP1 LONRF1 LINC00642 HBP1 CA8 KLK5 NYX UBL4B GUCY1B2 RNF5 KLLN RNF39 CNTNAP3B NAA60 MIR548AU CEP120 MAL2 CDK5R1 ERF MLX MIR5047 GPR153 RELCH PRR5L
GPR137C PA2G4 MIR4315-2 SEC62 FCAMR TSHB TMEM154 ARID2 SLIRP-OT1 SNAP91 MID1 DENND4A GOT1 PAQR3 OR10X1 TZMP1 ENSA DKFZP586I1420 TNRC6B ARPC5 RPA3 PSPH FOXA2 ARHGEF26-AS1 ZFYVE9
SLC16A2 MIR3064 MAP4 HSPB9 SATL1 FRMD5 ITPKB TMEM196 CCDC183-AS1 LOC257396 TTC9C KLHL20 HMX2 ADIG MEF2C ZBTB4 RNF5P1 BANK1 NAV2-AS5 COL8A1 AFF1-AS1 NFE2L2 CNTNAP3 CCDC86 TNS2
DNAJC6 FANCL CORO6 PRRX1 PCDHGA9 CCL8 BMAL1 LINC00544 WNT3A NIN CHST2 PCDHGB5 FAAP20 SMG6 PDE4B HOXB2 TBC1D1 PDE1A KIAA0319L LOC100128164 FAM171A2 QRICH1 MESP2 YAP1 SPRED1
FGL1 MAD2L1BP HNRNPA3 SEM1 DBP HOXA5 SLC17A6 FOSL1 CCDC148 MIR3936 RAVER1 FN1 UBE2E3 RBM25 SMARCAD1 NOP58 BSCL2 SKIDA1 CCNT2-AS1 SLC24A2 MIR4329 ATP9B SEMA6D CAST RAB11FIP2
MLLT10 MIR4709 DNAJB12 EPOP EFR3A MMAA KNL1 INSYN2A TXNDC12 COASY LGALSL CREBBP HS6ST3 PELO MIR2277 H2AZ2 SNORD18C CWF19L2 OTX1 MIR4737 INPP4A LINC01013 MYLK MARCHF3 MTF1
MFSD11 SNORD103B SEC14L3 MRPL34 TOP1 POSTN SOS2 PCDHGB4 NDST3 COL15A1 MPP2 TANK FOXP2 CREB5 ZDHHC14 TMPRSS11D GATA2 HNRNPH1 IL13 CRNDE PCK2 VWA3A COTL1 EIF1 AHCTF1
MIMS1 MIR214 HAND2-AS1 PDE4D APOLD1 CHCHD7 ANXA8 TAC1 DNASE1L3 CLRN2 ADAD1 GPR52 CBX5 KRTAP19-6 PRRG1 ZNF185 SLC4A4 GBX2 CREG1 DUSP1 GPR61 TRAK2 VIM AGAP2 ANP32AP1
RGR ATP2B4 NOS1AP ING1 MIR5693 UBAP1 ETV3L FAM89A SNORD18B SPMIP10 NFYA MAP4K4 SAMD5 FBXW4 TMEM171 FOXA1 NSMCE3 FBXW7 DYNLT5 PUS10 IKZF3 EYA1 MXI1 RORA KLHL7-DT
STK35 OR8D2 ANO1 NFX1 ADGRF4 IRF4 FSTL5 MRC2 LIN7C IL23A CLTC
